# protein localization to chromosome, centromeric region

Organism: Homo sapiens
Source: Gene Ontology annotations
Aspect: biological process
Evidence codes: IDA direct assay; IEA electronic annotation; IMP mutant phenotype

Any process in which a protein is transported to, or maintained at, the centromeric region of a chromosome.

Genes annotated directly (5):
- BOD1 (biorientation of chromosomes in cell division 1): involved in, IMP (has input KIF2C) PMID:17938248; IMP (has input SGO1; has input PLK1; has input ODF2) PMID:24157919
- CENPA (centromere protein A): involved in, IDA PMID:11682612; IEA
- CTCF (CCCTC-binding factor): involved in, IMP PMID:26321640
- HASPIN (histone H3 associated protein kinase): involved in, IMP PMID:20705812
- RB1 (RB transcriptional corepressor 1): involved in, IMP PMID:20551165

Further genes annotated to more specific terms (15):
KNTC1 RCC2 ZWILCH IK H2BC11 CDK1 ZW10 H4C1 MTBP AURKB H2AC4 CHAMP1 BUB3 SPDL1 KNL1

Identifier: GO:0071459
Synonyms: protein localisation to chromosome, centromeric region; protein localization to centromere; protein localization to chromosome, centric region
Parent terms: is a protein localization to chromosome
Child terms with annotated genes: protein localization to kinetochore (12); protein localization to CENP-A containing chromatin (4)
